Compound: PD229733
Species: Homo sapiens
Database: Probes & Drugs

Targets (5):
- DNAB: biochemical pActivity 5.4
- FFP: biochemical pActivity 4.3
- RAD51 (RAD51 recombinase): biochemical pActivity 5.64
- MEN1 (menin 1): biochemical pActivity 4.55
- KMT2A (lysine methyltransferase 2A): biochemical pActivity 4.55
